# estrone sulfotransferase activity

Organism: Bos taurus
Source: Gene Ontology annotations
Aspect: molecular function
Evidence codes: IEA electronic annotation; ISS sequence or structural similarity

Catalysis of the reaction: 3'-phosphoadenosine 5'-phosphosulfate + estrone = adenosine 3',5'-bisphosphate + estrone 3-sulfate.

Genes annotated directly (1):
- SULT1E1 (sulfotransferase family 1E member 1): enables, IEA; ISS

Identifier: GO:0004304
Synonyms: estrone sulphotransferase activity
Parent terms: is a sulfotransferase activity
